pyruvate biosynthetic process
Sus scrofa, Gene Ontology annotations

The chemical reactions and pathways resulting in the formation of pyruvate, 2-oxopropanoate.

Identifier: GO:0042866
Synonyms: pyruvate anabolism; pyruvate biosynthesis; pyruvate formation; pyruvate synthesis
Parent terms: is a pyruvate metabolic process; is a monocarboxylic acid biosynthetic process
Aspect: biological process
Evidence codes: IEA electronic annotation

Genes annotated directly (3):
- HOGA1 (4-hydroxy-2-oxoglutarate aldolase 1): involved in, IEA
- ME3 (malic enzyme 3): involved in, IEA
- SGSM2 (small G protein signaling modulator 2): involved in, IEA
